restless legs syndrome
Rattus norvegicus, Rat Genome Database disease ontology annotations

A central nervous system disease characterized by throbbing, pulling creeping or other unpleasant sensations in the legs and the irresistible urge to move them.

Identifier: DOID:0050425
Synonyms: Ekbom syndrome; hereditary acromelalgia; PERIODIC LIMB MOVEMENTS IN SLEEP; Restless Legs; Restless Leg Syndrome; WED
Parent terms: is a syndrome; is a Intrinsic Sleep Disorders; is a Parasomnias
Evidence codes: IEP expression pattern; ISO sequence orthology; ISS sequence or structural similarity

Genes annotated directly (18):
- Btbd9 (BTB domain containing 9): ISO from CTD PMID:17637780; ISS from MouseDO
- Cnp (2',3'-cyclic nucleotide 3' phosphodiesterase): ISO PMID:21570342
- Cyp27a1 (cytochrome P450, family 27, subfamily a, polypeptide 1): ISO from ClinVar PMID:17697869
- Drd3 (dopamine receptor D3): ISS from MouseDO
- Gabrr3 (gamma-aminobutyric acid type A receptor subunit rho3): ISO from ClinVar
- Gjb4 (gap junction protein, beta 4): ISO from ClinVar PMID:25741868
- Hnf1a (HNF1 homeobox A): ISO from ClinVar PMID:25741868
- Kcnq3 (potassium voltage-gated channel subfamily Q member 3): ISO from ClinVar PMID:28492532
- Ldlr (low density lipoprotein receptor): ISO from ClinVar PMID:25741868
- Meis1 (Meis homeobox 1): ISO from CTD PMID:17637780; ISS from MouseDO
- Polr3a (RNA polymerase III subunit A): ISO from ClinVar PMID:21855841
- Pomc (proopiomelanocortin): ISO from CTD PMID:18464280
- Ptprd (protein tyrosine phosphatase, receptor type, D): IEP PMID:36053904; ISO from CTD PMID:18660810 | treatment, IEP PMID:37633178
- Scn10a (sodium voltage-gated channel alpha subunit 10): ISO from ClinVar PMID:25741868
- Slc11a2 (solute carrier family 11 member 2): ISO PMID:21710629
- Tf (transferrin): ISO from CTD PMID:16930377; ISO PMID:23369046
- Tgfb2 (transforming growth factor, beta 2): ISO from ClinVar PMID:25046559
- Zbtb18 (zinc finger and BTB domain containing 18): ISO from ClinVar
